Organism: Mus musculus
Source: Gene Ontology annotations
Aspect: molecular function
Evidence codes: IEA electronic annotation; ISO sequence orthology

Genes annotated directly (2):
- Gm2a (GM2 ganglioside activator protein): enables, IEA; ISO
- Psap (prosaposin): enables, ISO

GO term: lipid chaperone activity
Binding to a lipid and delivering it to an acceptor protein, including enzymes, nuclear receptors, and other lipid-binding proteins. The lipid may be presented while bound to the chaperone for enzymatic modification or signaling, or fully transferred to the acceptor protein.
Identifier: GO:7770043
Parent terms: is a lipid carrier activity
